Organism: Homo sapiens
Source: Enrichr library Rare Diseases AutoRIF Gene Lists
Set type: genes associated with a disease
Resource: https://amp.pharm.mssm.edu/geneshot/

Genes (13):
TGFB1 TGFBI KRT3 CHST6 COL6A1 VSX1 ZEB1 KERA TACSTD2 COL8A2 COL17A1 MMP9 GSN

Set: Corneal dystrophy of Bowman layer type 1
